TM9SF2 (Homo sapiens): relations recorded in curated interaction databases

TM9SF2 interacts with AQP2 (BioGRID) [PMID 28931009]; ATP1B1 (BioGRID) [PMID 33961781]; ATP1B3 (BioGRID) [PMID 26186194, 33961781]; ATP2A1 (BioGRID) [PMID 34079125]; BIRC3 (BioGRID) [PMID 30948266]; BRICD5 (BioGRID) [PMID 33961781]; CALCOCO2 (BioGRID) [PMID 33545068]; CFTR (IntAct/BioGRID) [PMID 26618866]; CGRRF1 (BioGRID) [PMID 32614325]; CLEC2B (BioGRID) [PMID 33961781]; E2F1 (BIND) [PMID 12808131]; GP9 (BioGRID) [PMID 33961781]; HLA-C (BioGRID) [PMID 33961781]; HNF4A (BIND) [PMID 14988562]; HPN (BioGRID) [PMID 33961781]; HTR2C (IntAct/BioGRID) [PMID 28298427]; IFT70B (IntAct/BioGRID) [PMID 27173435]; IL12RB1 (BioGRID) [PMID 33961781]; ISG15 (BioGRID) [PMID 33024031]; LMBR1L (BioGRID) [PMID 31073040]; LMNA (BioGRID) [PMID 32344865]; LPAR1 (BioGRID) [PMID 33961781]; LRRK2 (IntAct) [PMID 31046837]; MAPK6 (IntAct/BioGRID) [PMID 26972000]; MARCHF2 (BioGRID) [PMID 32614325].
TM9SF2 interacts with MARCHF3 (BioGRID) [PMID 32614325]; MMGT1 (BioGRID) [PMID 22939629]; NCEH1 (BioGRID) [PMID 33961781]; PLD3 (BioGRID) [PMID 35007762]; PLD4 (BioGRID) [PMID 35007762]; POMK (IntAct/BioGRID) [PMID 32707033]; PRKN (BioGRID) [PMID 35256949]; RAB11A (BioGRID) [PMID 35271311]; RAB1A (BioGRID) [PMID 35271311]; RAB2A (BioGRID) [PMID 35271311]; RAB9A (HPRD) [PMID 9230071]; RPN2 (BioGRID) [PMID 22939629, 36168628]; S1PR4 (BioGRID) [PMID 33961781]; SFTPC (BioGRID) [PMID 33961781]; SLC16A11 (IntAct) [PMID 28666119]; SLC22A9 (IntAct/BioGRID) [PMID 28514442, 33961781]; SLC25A3 (BioGRID) [PMID 22939629]; SMAD4 (BIND/IntAct/BioGRID/HPRD) [PMID 15231748]; SQSTM1 (BioGRID) [PMID 33545068]; SRSF7 (BioGRID) [PMID 22939629]; ST14 (BioGRID) [PMID 33961781]; ST8SIA5 (BioGRID) [PMID 33961781]; SYAP1 (BioGRID) [PMID 35271311]; TAF1 (BIND) [PMID 12808131]; TAX1BP1 (BioGRID) [PMID 33545068].
TM9SF2 interacts with TCTN3 (IntAct/BioGRID) [PMID 26638075]; TGOLN2 (BioGRID) [PMID 35696571]; TMEM106B (BioGRID) [PMID 33545068]; TMEM18 (BioGRID) [PMID 33961781]; TMEM9 (BioGRID) [PMID 33961781]; TMPRSS11B (IntAct/BioGRID) [PMID 28514442, 33961781, 34709727]; TMPRSS4 (BioGRID) [PMID 34709727]; TP53 (BioGRID) [PMID 32807901]; TRIM67 (BioGRID) [PMID 36215168]; UNC93B1 (BioGRID) [PMID 21903422]; WNT3A (BioGRID) [PMID 33961781]; ZRANB1 (BioGRID) [PMID 35944360].